# potassium ion binding

Organism: Candida dubliniensis CD36
Source: Gene Ontology annotations
Aspect: molecular function
Evidence codes: IEA electronic annotation

Binding to a potassium ion (K+).

Genes annotated directly (1):
- CDC19 (pyruvate kinase): enables, IEA

Identifier: GO:0030955
Synonyms: K ion binding
Parent terms: is a alkali metal ion binding
